Organism: Rattus norvegicus
Source: Rat Genome Database disease ontology annotations
Evidence codes: ISO sequence orthology

Genes annotated directly (3):
- Scn5a (sodium voltage-gated channel alpha subunit 5): ISO from ClinVar PMID:20129283
- Kdm5b (lysine demethylase 5B): ISO from ClinVar
- Snrnp200 (small nuclear ribonucleoprotein U5 subunit 200): ISO from ClinVar

Disease: right bundle branch block
Identifier: DOID:13209
Synonyms: right bundle branch blocks; right bundle branch block with left posterior fascicular block
Parent terms: is a heart conduction disease; is a Bundle-Branch Block
